Organism: Homo sapiens
Source: miEAA, NPInter mature

microRNAs (18):
- hsa-miR-149-3p
- hsa-miR-155-3p
- hsa-miR-182-3p
- hsa-miR-21-3p
- hsa-miR-212-5p
- hsa-miR-216a-3p
- hsa-miR-27b-3p
- hsa-miR-3064-3p
- hsa-miR-326
- hsa-miR-330-3p
- hsa-miR-362-5p
- hsa-miR-3681-3p
- hsa-miR-375-3p
- hsa-miR-433-3p
- hsa-miR-500b-5p
- hsa-miR-590-3p
- hsa-miR-6504-3p
- hsa-miR-670-5p

microRNA set: TMEM254-AS1
